DET1 (Homo sapiens): relations recorded in curated interaction databases

DET1 interacts with AARSD1 (IntAct) [PMID 25036637]; ACACA (BioGRID) [PMID 37689310]; ACACB (BioGRID) [PMID 37689310]; AIP (BioGRID) [PMID 37689310]; APOD (BioGRID) [PMID 33961781]; ARGLU1 (BioGRID) [PMID 37689310]; ARL6IP4 (BioGRID) [PMID 37689310]; ATF6 (BioGRID) [PMID 33961781]; ATG16L1 (BioGRID) [PMID 37689310]; ATP23 (BioGRID) [PMID 33961781]; ATXN3 (BioGRID) [PMID 37689310]; ATXN7L1 (BioGRID) [PMID 33961781]; AZGP1 (BioGRID) [PMID 33961781]; BAG2 (IntAct) [PMID 25036637]; CACYBP (IntAct/BioGRID) [PMID 25036637, 37689310]; CAPZA2 (BioGRID) [PMID 37689310]; CAVIN1 (BioGRID) [PMID 37689310]; CCDC88A (BioGRID) [PMID 37689310]; CCT2 (BioGRID) [PMID 37689310]; CCT5 (BioGRID) [PMID 37689310]; CCZ1 (BioGRID) [PMID 37689310]; CCZ1B (BioGRID) [PMID 37689310]; CDH15 (BioGRID) [PMID 37689310]; CENPE (BioGRID) [PMID 37689310]; CEP170 (IntAct) [PMID 35709258].
DET1 interacts with CLTC (BioGRID) [PMID 37689310]; COP1 (BIND/IntAct/BioGRID/HPRD) [PMID 14739464, 17452440, 21572435, 25117710, 28514442, 30692133 and 4 more]; COPS2 (IntAct/BioGRID) [PMID 28514442, 33961781]; COPS3 (IntAct/BioGRID) [PMID 28514442, 33961781]; COPS4 (IntAct/BioGRID) [PMID 28514442, 33961781]; COPS5 (IntAct/BioGRID) [PMID 28514442, 33961781, 37689310]; COPS6 (IntAct/BioGRID) [PMID 28514442, 33961781]; COPS7A (IntAct/BioGRID) [PMID 28514442, 33961781, 37689310]; COPS7B (IntAct/BioGRID) [PMID 28514442, 33961781, 37689310]; COPS8 (BioGRID) [PMID 33961781]; CRY1 (BioGRID) [PMID 31155351]; CRY2 (BioGRID) [PMID 31155351]; CSTB (BioGRID) [PMID 37689310]; CSTPP1 (BioGRID) [PMID 37689310]; CUL4A (IntAct/BioGRID/HPRD) [PMID 14739464, 16949367, 16964240, 17452440, 28514442, 33961781 and 1 more]; CUL4B (IntAct/BioGRID) [PMID 16949367, 28514442, 31973889, 33961781]; CYB5B (BioGRID) [PMID 37689310]; DCD (BioGRID) [PMID 37689310]; DCUN1D1 (BioGRID) [PMID 37689310]; DDA1 (IntAct/BioGRID) [PMID 17452440, 19295130, 28514442, 33961781]; DDB1 (BIND/IntAct/BioGRID) [PMID 14739464, 16949367, 16964240, 17452440, 28514442, 31155351 and 3 more]; DHRS2 (BioGRID) [PMID 37689310]; DNAJA1 (BioGRID) [PMID 37689310]; DNAJB4 (BioGRID) [PMID 33961781]; DNAJC7 (BioGRID) [PMID 37689310].
DET1 interacts with DSG1 (BioGRID) [PMID 37689310]; DSP (BioGRID) [PMID 37689310]; DVL1 (BioGRID) [PMID 37689310]; ELMO2 (BioGRID) [PMID 37689310]; ERP29 (BioGRID) [PMID 37689310]; ETS2 (BioGRID) [PMID 26871468]; ETV1 (IntAct/BioGRID) [PMID 26186194, 28514442, 33961781]; ETV4 (IntAct/BioGRID) [PMID 35140242]; ETV5 (IntAct/BioGRID) [PMID 26186194, 28514442, 33961781]; FKBP4 (BioGRID) [PMID 37689310]; FKBP5 (IntAct) [PMID 25036637]; FLNA (BioGRID) [PMID 37689310]; FN3KRP (BioGRID) [PMID 37689310]; FOS (IntAct/BioGRID) [PMID 26186194, 28514442, 33961781, 35140242]; FOSL2 (IntAct/BioGRID) [PMID 26186194, 28514442, 33961781]; FSCN1 (BioGRID) [PMID 37689310]; GAPDH (BioGRID) [PMID 37689310]; GLMN (BioGRID) [PMID 37689310]; GLRX (BioGRID) [PMID 37689310]; GPS1 (IntAct/BioGRID) [PMID 28514442, 33961781]; H1-0 (BioGRID) [PMID 37689310]; H1-1 (BioGRID) [PMID 37689310]; HSD17B10 (BioGRID) [PMID 37689310]; HSP90AA1 (BioGRID) [PMID 22939624, 37689310]; HSP90AB1 (IntAct/BioGRID) [PMID 22939624, 37689310].
DET1 interacts with HSP90AB4P (BioGRID) [PMID 37689310]; HSP90B1 (BioGRID) [PMID 37689310]; HSPA1A (BioGRID) [PMID 37689310]; HSPA1B (BioGRID) [PMID 37689310]; HSPA7 (BioGRID) [PMID 37689310]; HSPA8 (IntAct/BioGRID) [PMID 28514442]; IPO5 (BioGRID) [PMID 37689310]; JUN (BioGRID) [PMID 31155351]; JUNB (IntAct/BioGRID) [PMID 28514442, 33961781]; KIFBP (BioGRID) [PMID 37689310]; KNL1 (BioGRID) [PMID 37689310]; KPRP (BioGRID) [PMID 37689310]; LGALS1 (BioGRID) [PMID 37689310]; LINGO4 (BioGRID) [PMID 37689310]; LRRC7 (BioGRID) [PMID 37689310]; MAD2L2 (BioGRID) [PMID 37689310]; MAGEB2 (BioGRID) [PMID 37689310]; MAGED1 (BioGRID) [PMID 37689310]; MCCC1 (BioGRID) [PMID 37689310]; MCCC2 (BioGRID) [PMID 37689310]; MDM2 (BioGRID) [PMID 17452440]; MSRB3 (BioGRID) [PMID 37689310]; MTR (BioGRID) [PMID 37689310]; MYH16 (BioGRID) [PMID 37689310]; MYL6 (BioGRID) [PMID 37689310].
DET1 interacts with NOXA1 (BioGRID) [PMID 37689310]; NPM1 (BioGRID) [PMID 37689310]; NUDC (BioGRID) [PMID 37689310]; NUDCD2 (BioGRID) [PMID 37689310]; NUDCD3 (IntAct/BioGRID) [PMID 25036637, 37689310]; OSBPL10 (BioGRID) [PMID 37689310]; PAWR (BioGRID) [PMID 37689310]; PC (BioGRID) [PMID 37689310]; PCCA (BioGRID) [PMID 37689310]; PCCB (BioGRID) [PMID 37689310]; PDIA3 (BioGRID) [PMID 37689310]; PDIA6 (BioGRID) [PMID 37689310]; PFAS (BioGRID) [PMID 37689310]; PHLDB2 (BioGRID) [PMID 37689310]; PLEKHG3 (BioGRID) [PMID 37689310]; PPP2R2A (BioGRID) [PMID 37689310]; PPP5C (BioGRID) [PMID 37689310]; PRDX5 (BioGRID) [PMID 37689310]; PTGES3L-AARSD1 (IntAct) [PMID 25036637]; RACK1 (BioGRID) [PMID 37689310]; RARA (BioGRID) [PMID 37689310]; RBMS2 (BioGRID) [PMID 37689310]; RBX1 (BioGRID/HPRD) [PMID 14739464]; RNF14 (BioGRID) [PMID 17452440]; RPL11 (BioGRID) [PMID 37689310].
DET1 interacts with RPL23 (BioGRID) [PMID 37689310]; RPL27A (BioGRID) [PMID 37689310]; RUNX2 (BioGRID) [PMID 37689310]; SEC16A (BioGRID) [PMID 37689310]; SEC61B (HPRD) [PMID 14739464]; SIX5 (BioGRID) [PMID 33961781]; SMG7 (BioGRID) [PMID 37689310]; SOX2 (BioGRID) [PMID 30405104]; SRRM1 (BioGRID) [PMID 37689310]; SRRM2 (BioGRID) [PMID 37689310]; SSR4 (BioGRID) [PMID 37689310]; ST13 (BioGRID) [PMID 37689310]; STIP1 (IntAct/BioGRID) [PMID 25036637, 37689310]; STK40 (IntAct/BioGRID) [PMID 28514442, 33961781]; STUB1 (BioGRID) [PMID 37689310]; SUGT1 (IntAct/BioGRID) [PMID 25036637, 37689310]; SVEP1 (BioGRID) [PMID 37689310]; TNRC6A (BioGRID) [PMID 37689310]; TRIB1 (IntAct/BioGRID) [PMID 28514442, 32707033, 33961781]; TRIB2 (IntAct/BioGRID) [PMID 28514442, 32707033, 33961781]; TRIB3 (IntAct/BioGRID) [PMID 32707033]; TTC28 (BioGRID) [PMID 37689310]; TTC4 (BioGRID) [PMID 37689310]; TXN (BioGRID) [PMID 37689310]; TXNDC12 (BioGRID) [PMID 37689310].
DET1 interacts with TXNL1 (BioGRID) [PMID 37689310]; TYMS (BioGRID) [PMID 37689310]; UBC (BioGRID) [PMID 37689310]; UBE2E1 (IntAct/BioGRID) [PMID 17452440, 28514442, 33961781]; UBE2E2 (IntAct/BioGRID) [PMID 28514442, 33961781]; UBE2E3 (IntAct/BioGRID) [PMID 17452440, 28514442, 33961781]; UNC45A (BioGRID) [PMID 37689310]; URI1 (BioGRID) [PMID 37689310]; USP19 (BioGRID) [PMID 37689310]; USP54 (BioGRID) [PMID 37689310]; VCP (BioGRID) [PMID 37689310]; VPS13C (BioGRID) [PMID 37689310].
DET1 is in a complex with COP1 (CORUM) [PMID 14739464]; CUL4A (CORUM) [PMID 14739464]; DDB1 (CORUM) [PMID 14739464]; RBX1 (CORUM) [PMID 14739464].